Set: mir568
Species: Homo sapiens
Database: Harmonizome dataset GeneRIF Biological Term Annotations
Description: microRNA 568. microRNAs (miRNAs) are short (20-24 nt) non-coding RNAs that are involved in post-transcriptional regulation of gene expression in multicellular organisms by affecting both the stability and translation of mRNAs. miRNAs are transcribed by RNA polymerase II as part of capped and polyadenylated primary transcripts (pri-miRNAs) that can be either protein-coding or non-coding. The primary transcript is cleaved by the Drosha ribonuclease III enzyme to produce an approximately 70-nt stem-loop precursor miRNA (pre-miRNA), which is further cleaved by the cytoplasmic Dicer ribonuclease to generate the mature miRNA and antisense miRNA star (miRNA*) products. The mature miRNA is incorporated into a RNA-induced silencing complex (RISC), which recognizes target mRNAs through imperfect base pairing with the miRNA and most commonly results in translational inhibition or destabilization of the target mRNA. The RefSeq represents the predicted microRNA stem-loop. [provided by RefSeq, Sep 2009] (NCBI Entrez Gene Database, 693153)
Set type: biological term
Association: gene-biological term associations from literature-supported statements describing functions of genes
Measurement: association by literature curation

Genes (2):
MIR568, NFAT5
